glucocorticoid deficiency 2
Mus musculus, Alliance of Genome Resources disease annotations

A familial glucocorticoid deficiency that has material basis in homozygous mutation in the MRAP gene, encoding melanocortin-2 receptor accessory protein, on chromosome 21q22.

Identifier: DOID:0061242
Synonyms: familial glucocorticoid deficiency 2; FGD2; GCCD2; MRAP-related condition
Parent terms: is a autosomal recessive disease; is a familial glucocorticoid deficiency; is a Adrenal Insufficiency
Evidence codes: IEA electronic annotation; TAS traceable author statement

Associated genes (1):
- Mrap (melanocortin 2 receptor accessory protein): implicated, TAS (Mrap<tm1.2Geno>) PMID:29879378 | implicated via orthology, IEA based on MRAP (Hsa)
